Disease: holoprosencephaly 7
Species: Danio rerio
Database: Alliance of Genome Resources disease annotations
Description: A holoprosencephaly that has material basis in heterozygous mutation in the PTCH1 gene on chromosome 9q22.
Identifier: DOID:0110876
Synonyms: HPE7
Parent terms: is a autosomal dominant disease; is a holoprosencephaly
Evidence codes: IEA electronic annotation

Associated genes (1):
- ptch1 (patched 1): implicated via orthology, IEA based on PTCH1 (Hsa)
